# Corticobasal Degeneration

Organism: Homo sapiens
Source: Harmonizome dataset DisGeNET Gene-Disease Associations
Set type: disease
Association: gene-disease associations curated from genetic association studies
Measurement: genetic association by data aggregation from genome-wide association and other genetic association studies

Genes (33):
- APOE (apolipoprotein E)
- BCHE (butyrylcholinesterase)
- BDNF (brain derived neurotrophic factor)
- BPIFA2 (BPI fold containing family A member 2)
- C9orf72 (C9orf72-SMCR8 complex subunit)
- CASP3 (caspase 3)
- CHI3L1 (chitinase 3 like 1)
- CIT (citron rho-interacting serine/threonine kinase)
- GRN (granulin precursor)
- IRS1 (insulin receptor substrate 1)
- LINC02210-CRHR1 (LINC02210-CRHR1 readthrough)
- LRRK2 (leucine rich repeat kinase 2)
- MAPT (microtubule associated protein tau)
- MOBP (myelin associated oligodendrocyte basic protein)
- MSMB (microseminoprotein beta)
- NEFL (neurofilament light chain)
- NGF (nerve growth factor)
- NOS1 (nitric oxide synthase 1)
- PSPH (phosphoserine phosphatase)
- PSPN (persephin)
- REG1A (regenerating family member 1 alpha)
- RIDA (reactive intermediate imine deaminase A)
- RMDN1 (regulator of microtubule dynamics 1)
- RMDN2 (regulator of microtubule dynamics 2)
- RMDN3 (regulator of microtubule dynamics 3)
- SCRN1 (secernin 1)
- SMUG1 (single-strand-selective monofunctional uracil-DNA glycosylase 1)
- SNCA (synuclein alpha)
- SOS1 (SOS Ras/Rac guanine nucleotide exchange factor 1)
- SPPL2C (signal peptide peptidase like 2C)
- STXBP3 (syntaxin binding protein 3)
- SYBU (syntabulin)
- TARDBP (TAR DNA binding protein)

Link: https://www.disgenet.org/browser/0/1/0/C0393570
